# OAS antiviral response

Organism: Rattus norvegicus
Source: Reactome, Enrichment Map gene sets
Note: members projected from human orthologs

Genes (5):
- Abce1 (ATP binding cassette subfamily E member 1)
- Oasl (2'-5'-oligoadenylate synthetase-like)
- Pde12 (phosphodiesterase 12)
- Rig1 (RNA sensor RIG-1)
- Rnasel (ribonuclease L)

Identifier: R-RNO-8983711.1
